Gene set: Otofaciocervical syndrome ORPHA:2792
Species: Homo sapiens
Database: Enrichr library Orphanet Augmented 2021
Set type: genes associated with a disease
Resource: http://www.orphadata.org/

Genes (102):
FGF12, PAX1, ZNF536, EYA1, CELF4, FBXL2, RBMS3, NPAS3, CCDC40, TEX9, FGF13, FYB2, CFAP61, DNAI4, ZNF462, ENOX1, SLC25A48, ESRRG, ZDHHC15, GPR85, ARHGAP28, KIF6, FBXO15, IFT81, C8orf34,
GPR137C, ATP13A5, PLEKHA5, ANK3, TTC7B, CSRNP3, MPPED2, SPATA17, FAXC, CAMK2B, PAX3, SYT14, DNAH11, DNAL1, PLCE1, MAGI2, ERBB4, RPS6KA6, CAPS2, LSAMP, HYDIN, SPATA4, SOX11, TSPAN19, NOVA1,
PRKAA2, BMPR1B, FOXP2, ZFHX4, CCDC160, MDH1B, ERC2, SLITRK2, GABRB3, FAM13C, FAM181B, EFHC1, CFAP69, ZNF471, EFCAB6, EPHA7, CCDC181, ANKS1B, CDH7, SMAD9, TMCO5A, PPFIA2, RNF150, PAX7, TMEM232,
OSBPL6, LRRC49, AKAP6, NME7, EYA4, CYP46A1, PKNOX2, LRRC9, PYGO1, CCDC171, STK33, ARHGEF26, ADCY2, RGMA, ROBO2, DCLK1, ZBBX, TTLL7, NPHP1, CPEB1, FAM227A, EMX2, ASXL3, INTU, PCDH17,
RBM20, MYOG
